embryonic heart tube left/right pattern formation
Homo sapiens, Gene Ontology annotations

The pattern specification process that results in the subdivision of the left/right axis of the embryonic heart tube in space to define an area or volume in which specific patterns of cell differentiation will take place.

Identifier: GO:0060971
Parent terms: is a left/right pattern formation; part of embryonic heart tube development
Aspect: biological process
Evidence codes: IEA electronic annotation; ISS sequence or structural similarity

Genes annotated directly (4):
- MEGF8 (multiple EGF like domains 8): involved in, ISS; IEA
- IFT122 (intraflagellar transport 122): involved in, ISS
- CITED2 (Cbp/p300 interacting transactivator with ED-rich tail 2): involved in, ISS; IEA
- PITX2 (paired like homeodomain 2): involved in, ISS; IEA
